orexigenic neuropeptide QRFP receptor binding
Mus musculus, Gene Ontology annotations

Binding to an orexigenic neuropeptide QRFP receptor.

Identifier: GO:0031854
Parent terms: is a neuropeptide receptor binding
Aspect: molecular function
Evidence codes: IBA biological aspect of ancestor; IDA direct assay; IEA electronic annotation

Genes annotated directly (1):
- Qrfp (pyroglutamylated RFamide peptide): enables, IDA PMID:16648250; IEA; IBA
